# Cytotoxic cell, Pancreas, Pancreatic Ductal Adenocarcinoma

Organism: Homo sapiens
Source: CellMarker 2.0
Tissue: Pancreas
Condition: Pancreatic Ductal Adenocarcinoma

Marker genes (7):
- GZMA (granzyme A): experiment (PMID 33986743)
- GZMB (granzyme B): experiment (PMID 33986743)
- GZMH (granzyme H): experiment (PMID 33986743)
- KLRB1 (killer cell lectin like receptor B1): experiment (PMID 33986743)
- KLRD1 (killer cell lectin like receptor D1): experiment (PMID 33986743)
- KLRK1 (killer cell lectin like receptor K1): experiment (PMID 33986743)
- PRF1 (perforin 1): experiment (PMID 33986743)

Papers: Identification, Validation, and Utilization of Immune Cells in Pancreatic Ductal Adenocarcinoma Based on Marker Genes. Frontiers in immunology 2021 (PMID 33986743)
